# CTCF FIBROBLASTOFUPPERLEGSKIN HG19

Organism: Homo sapiens
Source: ChEA3, ENCODE ChIP-seq library
Content: genes bound by the factor in one ENCODE ChIP-seq experiment

Putative targets (1492):
AAAS AADAT AAMP AANAT AARS2 ABCA17P ABCA2 ABCB7 ABCB9 ABCC10 ABCD2 ABCD4 ABHD1 ABLIM3 ABR ACAA1 ACAT1 ACBD6 ACCS ACKR3 ACO1 ACOX3 ACSL3 ACTA2 ADAM17
ADAM32 ADAP1 ADAT2 ADGRG6 ADHFE1 ADPRS ADSL AGAP2-AS1 AGPS AHCY AK5 AKIP1 ALCAM ALDH7A1 ALG13 ALG5 ALKBH2 ALKBH8 ALOXE3 ALX4 AMFR AMIGO3 AMN1 ANAPC4 ANGPTL2
ANK3 ANKIB1 ANKMY2 ANKRD18DP ANKRD2 ANKRD31 ANKRD40 ANKRD44 ANKRD46 ANKRD63 ANKS6 ANO3 ANO6 ANPEP ANTKMT ANXA7 AP4E1 APBB1 API5 AQR ARF4 ARF6 ARFGEF2 ARHGDIA ARL4A
ARL8B ARMC1 ARMC12 ARMCX5-GPRASP2 ARPC3 ASB6 ASB8 ASF1A ASNS ATAD2B ATG16L1 ATG16L2 ATG7 ATN1 ATP1A1-AS1 ATP1B1 ATP1B3 ATP5ME ATP5PO ATP6V0B ATP6V0E2 ATP6V1G2 ATP9B AXIN1 B3GAT3
B3GLCT B4GALNT1 B4GALT4 BACH2 BAHD1 BAIAP2 BAK1 BAP1 BBS2 BCAR3 BCAS4 BCAT2 BCL2L1 BCL9L BCRP2 BDH2 BEND3 BICRA BIRC2 BIRC3 BLM BLOC1S2 BLTP3A BNIP1 BNIP3L
BOLA3 BOLA3-DT BORCS5 BRF2 BTBD1 BTC C1QL4 C1RL C1S C2CD4A CAB39L CAD CADM1 CALB2 CALCOCO2 CALR3 CAMK2D CAMK4 CAPG CASK CASP3 CASP7 CATSPERD CATSPERT CAV1
CBLN2 CBR4 CBS CBX3 CC2D1A CCBE1 CCDC102B CCDC117 CCDC13 CCDC14 CCDC149 CCDC163 CCDC59 CCDC6 CCDC7 CCDC77 CCDC88A CCND1 CCNT1 CCNYL1 CCT2 CCT8 CCZ1B CD24 CD274
CD80 CD82 CDADC1 CDC37L1 CDC42SE1 CDC73 CDCA7 CDH11 CDK11A CDK17 CDK20 CDK5RAP1 CDKN2B-AS1 CDKN2D CEBPA CEBPZ CENPV CEP120 CEP20 CEP57L1 CES3 CETN4P CFAP58 CGB1 CGB2
CHAC2 CHCHD5 CHD1L CHD9 CHEK2 CHGB CHMP5 CHMP6 CHST13 CHST7 CIB2 CIBAR1-DT CIRSR CLASP2 CLDN1 CLEC11A CLGN CLIP3 CLK4 CLNS1A CLOCK CLTB CLU CLUHP3 CLYBL
CNIH1 CNNM3 CNOT7 CNPPD1 COA5 COBLL1 COG8 COIL COL21A1 COL6A2 COL6A4P1 COMMD5 COMMD6 COMMD8 COMTD1 COPS4 COQ10A COQ10B COX16 COXFA4L2 CPAP CPE CPEB3 CPNE2 CPSF2
CRACR2A CRBN CREB1 CREB3L4 CREBBP CREG2 CREM CRTAP CRYBB2P1 CRYZ CSF1 CSNK1A1 CSNK1G1 CSNK1G2 CSTF3 CTPS1 CTR9 CUX1 CYB561D1 CYB5D2 CYRIB DAPK3 DAZAP2 DBF4 DCAF12
DCLRE1B DCTN1 DDA1 DDOST DDX46 DDX47 DDX50 DDX52 DDX6 DECR1 DEF6 DEF8 DELE1 DENND10 DENND10P1 DENND1B DENND2C DENND6B DERA DESI2 DET1 DGAT2 DGKA DLD DLST
DMAP1 DNAH6 DNAJC11 DNAJC30 DNAL1 DNLZ DNM1 DNM1L DNMT3A DOC2GP DPEP3 DPH7 DPP8 DPY19L1 DPYSL3 DRC2 DRG2 DTD1 DTWD2 DUSP11 DYM DYNLL1 DYNLT2 DYNLT2B ECE2
ECHDC2 ECI2 EEA1 EEF1A2 EEF1AKMT2 EEF1E1 EFHD1 EHD2 EID1 EIF1AD EIF2AK3 EIF2B4 EIF2D EIF3G EIF4E2 EIF4EBP3 ELMOD1 ELOVL7 EMC9 EMILIN2 EML5 EMP2 ENTREP3 EP300 EP400
EPDR1 EPRS1 ERAL1 ERBB3 ERCC5 ERCC6 ERCC6L2-AS1 ERI1 ERICH6 ERMP1 ERO1A EXOG EXOSC1 EXT2 F2R F5 FADS1 FADS2 FAM124A FAM131C FAM133B FAM149B1 FAM161B FAM162A FAM171A2
FAM171B FAM199X FAM225A FAM225B FAM3C FAM43A FAM50B FAM53B FAM66B FAM8A1 FANCG FANCL FASN FASTKD1 FBH1 FBXL7 FBXL9P FBXO34 FBXO4 FBXO43 FBXO46 FBXO7 FBXO9 FCHO2 FCHSD2
FEM1B FERMT2 FGFBP2 FHIP2A FIBP FIGNL1 FIS1 FITM2 FLT3LG FMNL2 FNDC1 FNIP2 FNTB FOXA3 FOXN2 FRG1 FRMD4B FTSJ3 FUCA1 FUT4 FYN FZD2 FZD4 FZD8 G6PC3
GAB1 GABPB2 GALK2 GALNT14 GALNT4 GAPVD1 GATA6 GCHFR GDE1 GDPD1 GEM GEMIN7 GFRA1 GGACT GGCX GGNBP1 GGT7 GJC3 GLIPR1L2 GLIS3 GLUD2 GMPS GNPDA1 GNPDA2 GOLM1
GORASP2 GOT2 GPATCH2 GPBP1 GPCPD1 GPD1 GPHA2 GPR160 GPR161 GPR176 GPR37 GPRC5B GPSM2 GPX1 GRAMD1C GRIA1 GRIK4 GRK4 GSTM4 GSTP1 GSTT1 GSTZ1 GTF2H2C GTF2H2C_2 GTPBP8
GTSE1 GUCY1B1 GUK1 GYS1 H1-1 H2AC21 H3C2 H4C4 HARS1 HAUS5 HAUS6 HBQ1 HCG11 HCG25 HDDC3 HEATR5A HECTD2 HECW2 HERC6 HEY2 HGF HIBCH HIC1 HINT1 HINT3
HIVEP2 HLCS HMGN3 HMGN4 HMGXB3 HMOX1 HNRNPK HNRNPUL1 HPD HPS1 HS1BP3 HSBP1L1 HSD17B6 HSD3B7 HSDL2 HSPA2 HSPA4L HSPA6 HSPH1 HTR1E HTT-AS HYCC2 IBA57 ICA1L IDH3G
IER2 IER3IP1 IER5 IER5L IFFO1 IFI27L2 IFI35 IFITM2 IFRD2 IFT22 IFT38 IFT46 IFT56 IFT74 IFT81 IGBP1 IGF1 IL6ST IMPDH2 INO80D INPP4A INPP5B INPP5F INTS4 INTS9
IRAG1-AS1 IRAK2 IRAK4 IRF1 IRF9 ISCA2 ISM1 ITGA1 ITGA2 ITGA6 ITGB1BP1 ITPK1 IWS1 JADE1 JADE2 JAK2 JDP2 JRK JUNB KAT2B KAT5 KAT7 KBTBD4 KCNAB2 KCNC1
KCNF1 KCNJ11 KCNJ6 KCNS1 KCNT1 KCTD10 KCTD12 KCTD18 KDELR1 KDM3B KHDC4 KIAA1191 KIF20B KIF21A KIF26B KIF27 KIF2A KIFC3 KITLG KLHDC2 KLHDC9 KLHL27 KMT2E KRTCAP2 KY
KYAT1 LACTB2 LAMA2 LDAF1 LETMD1 LIN7B LIN9 LINC00240 LINC00254 LINC00472 LINC00473 LINC00475 LIX1 LMBR1L LMNB1 LMO4 LOXL1 LPAR1 LPGAT1 LPIN1 LRIF1 LRRC36 LRRC47 LRRC59 LRRC71
LRRC8A LRRC8C LRRTM3 LSG1 LSM11 LTBR LXN LYRM2 LYRM7 LYSMD1 LZTR1 MALAT1 MALL MAMLD1 MAN1A1 MAN2A1 MAN2C1 MAP3K20 MAP4K5 MAPK1IP1L MAPT MARCHF8 MAST1 MATK MATN2
MAU2 MB21D2 MBD2 MBTPS2 MCFD2 MCIDAS MCM3AP-AS1 MCM6 MCPH1 MDC1 MDM2 MDP1 ME1 MEAF6 MED12L MED17 MED25 MED26 MED28 MELTF-AS1 MEST METTL1 METTL9 MFGE8 MICAL1
MICAL3 MICALL1 MICU2 MIEN1 MIF4GD MIMS1 MIR100HG MIR1247 MIR1281 MIR130A MIR155HG MIR197 MIR22 MIR22HG MIR301B MIR3188 MIR31HG MIR3939 MIR4322 MIR4515 MKKS MLLT11 MME MMP10 MMP17
MNAT1 MND1 MNMIP1 MOB1B MOB3B MON1B MORF4L2 MORN4 MOXD1 MPPE1 MREG MRPL12 MRPL19 MRPL20 MRPL23 MRPL38 MRPL40 MRPL44 MRPL51 MRPS16 MRPS18A MRPS2 MRPS31 MRPS33 MSH6
MSRA MT1DP MTCH2 MTF2 MTFMT MTHFD1L MTHFS MTMR6 MTMR9 MTMR9LP MUS81 MYBL1 MYCBP MYH10 MYH7B MYO18A MYOF MZT2A MZT2B N4BP2 NAA20 NABP2 NADK2 NAE1 NANP
NAPB NBEA NBEAL2 NBL1 NBN NBPF10 NCAPD3 NCEH1 NCKAP1 NCOA3 NCOA4 NCOA5 NCSTN NDST2 NDST3 NDUFA12 NDUFA7 NDUFAF4 NDUFB7 NDUFB9 NDUFS3 NDUFV1 NDUFV3 NEAT1 NECAP1
NECAP2 NEDD4 NEK5 NEK7 NELFA NEO1 NFE2 NFKBIA NFKBIB NFKBIL1 NFS1 NGDN NIP7 NIPAL2 NIPBL NIT2 NKIRAS1 NKIRAS2 NKTR NLE1 NLRX1 NME3 NMT2 NMUR1 NOAZFP
NOC4L NOCT NOL7 NOL9 NOM1 NOXA1 NPPC NPRL2 NR2C1 NR4A3 NRF1 NRG2 NRIP2 NSL1 NSMCE1 NSMCE4A NSUN6 NT5DC3 NTHL1 NUCB1 NUDT17 NUDT22 NUMB NUP43 OAF
OAS3 OAZ1 OCRL ODAD3 OGFRL1 OR51E2 OSBPL1A OSBPL3 OSBPL6 OSGEPL1 OST4 OSTF1 OTUD4 OVCA2 P3H2 P3H4 P4HTM PACC1 PAK1 PAK6 PALM3 PARL PARP10 PARP14 PARVA
PBLD PCCB PCDH10 PCDHAC1 PCDHB10 PCDHB5 PCDHGA11 PCDHGA2 PCGF6 PCID2 PCM1 PCNA PCNX1 PCOLCE PDCD11 PDCL3 PDE3B PDE4A PDLIM1 PDRG1 PDS5B PDSS2 PDZD9 PEBP1 PELI2
PEX12 PEX26 PEX5L PFDN5 PFKFB2 PHAX PHETA1 PHKB PHOSPHO2 PHYH PI4KA PIGC PIGL PIGO PIGU PIH1D2 PIK3IP1 PIK3R3 PINK1 PINX1 PKD2L2 PKN2 PKN3 PKP1 PLA2G3
PLBD2 PLEKHA8P1 PLOD2 PLPP6 PLRG1 PLXNB3 PMPCB PODNL1 POFUT1 POFUT2 POGK POLDIP2 POLDIP3 POLE2 POLE3 POLH POLR1H POLR2C POLR2H POLR2J POLR2J3 POLR3B POLRMT POM121 POMT2
PPA2 PPAT PPCS PPID PPIH PPM1K PPP1CA PPP1R37 PPP1R3D PPP1R9A PPP3CC PPP4R3B PPP6C PRAME PRCP PRDM1 PRDM4 PRDX3 PRDX4 PRDX5 PRECSIT PRICKLE2 PRKCA PRKCG PRKRA
PRPF18 PRPF40B PRPF6 PRR16 PRTFDC1 PRUNE2 PSD3 PSG5 PSMB5 PSMC3IP PSMD1 PSMD8 PSMG2 PTGER1 PTGS2 PTK2 PTMA PTP4A2 PTPN13 PTPRE PTPRK PTPRM PUS7L PXDNL PYROXD2
QDPR QRFP QSOX1 R3HCC1 RAB10 RAB11A RAB11FIP2 RAB14 RAB18 RAB21 RAB24 RAB30 RAB4B RAB4B-EGLN2 RAB5C RABGGTA RAD21-AS1 RAD51D RAF1 RALGAPA1 RANBP9 RAPGEF3 RASGRF2 RASGRP1 RBBP6
RBM34 RBM47 RBM6 RBPJ RCBTB2 RCC2 RDX REEP3 RER1 RERE RERG RETREG2 REXO2 RFT1 RGPD8 RGS9 RHBDD2 RHOC RHOT1 RIDA RILPL2 RIMS1 RINT1 RMDN1 RNASE8
RNASEH2B RNF123 RNF152 RNF2 RNF216 RNF216P1 RNF6 RNF7 RNLS ROMO1 ROR1 RP9P RPF2 RPIA RPL22 RPL22L1 RPL23AP82 RPL3 RPL36 RPL36A RPL36A-HNRNPH2 RPL39L RPL7L1 RPP14 RPS10
RPS10-NUDT3 RPS15 RPS16 RPS20 RPS25 RPS27 RPS27L RPS4X RRP1 RRP8 RRS1 RSBN1L RSF1 RSPH3 RSPO2 RTN3 RTTN RUBCN RUFY4 RWDD3 RWDD4 SAAL1 SAE1 SAMD10 SCAF8
SCAMP1 SCCPDH SCD5 SCG2 SCN2A SCNM1 SCO1 SCO2 SCRN2 SCRN3 SDC1 SDF2L1 SEC24D SEMA3C SEMA3G SEMA4F SEPTIN2 SEPTIN7P2 SERPINI1 SERTAD2 SETDB1 SF3B1 SF3B2 SFRP4 SFSWAP
SGCE SGSM3 SH3BGRL3 SH3BP1 SH3GLB1 SH3KBP1 SH3RF1 SKA3 SKIC8 SKIL SLAIN2 SLC14A2 SLC16A1 SLC16A14 SLC16A9 SLC19A1 SLC19A2 SLC22A17 SLC25A36 SLC25A38 SLC25A4 SLC25A40 SLC25A48 SLC25A51 SLC26A6
SLC27A2 SLC2A11 SLC33A1 SLC35A1 SLC35B1 SLC35G2 SLC37A2 SLC37A3 SLC38A4 SLC44A3 SLC48A1 SLC49A4 SLC4A2 SLC50A1 SLC66A1 SLC6A15 SLC6A17 SLC7A11 SLC9A5 SLX9 SMAD3 SMAGP SMPDL3B SMTNL2 SNAI3-AS1
SNAPC3 SNAPC5 SNAPIN SNCB SNHG11 SNHG12 SNHG7 SNORA17A SNPH SNRNP40 SNRPD1 SNU13 SNX15 SNX9 SOAT1 SOCS4 SOCS5 SOD1 SOS1 SOX13 SP110 SPAST SPATA17 SPECC1 SPECC1L
SPOCK1 SPP1 SPR SPRED2 SPRY4 SPRYD4 SPSB4 SRBD1 SRD5A3 SREK1IP1 SRF SRGAP1 SRGAP3 SRRM3 SRRT SRSF9 SSRP1 STAG1 STAM2 STARD3 STAT2 STEAP1 STEAP1B STRBP STRN
STX11 STX16 STX16-NPEPL1 STYK1 SUGT1P3 SULF2 SUPT5H SYCE3 SYT11 SYTL2 TAB1 TADA3 TAF13 TAF1C TAF1D TAF5 TAFA2 TAS1R1 TATDN1 TATDN3 TBC1D10B TBC1D14 TBPL2 TBX1 TBX21
TCHP TCN2 TCP11L1 TCTN1 TCTN3 TDG TEKT2 TEN1 TEN1-CDK3 TESK2 TEX22 TFAP4 TFIP11 TFPI TGDS TGFBI TGOLN2 THOC2 THRAP3 THSD1P1 THUMPD3 THYN1 TICAM1 TIMCC TIMELESS
TIMP2 TIPARP TIPRL TIRAP TK1 TLCD1 TLCD5 TLR10 TLR6 TM2D3 TM6SF2 TMBIM1 TMBIM4 TMC7 TMED1 TMED3 TMED9 TMEFF2 TMEM106C TMEM107 TMEM128 TMEM150A TMEM164 TMEM184A TMEM185B
TMEM222 TMEM223 TMEM242 TMEM255B TMEM41A TMEM44 TMEM51 TMEM65 TMOD3 TMPO TMSB4Y TMX4 TNFRSF14 TNS1 TNS3 TOM1 TOM1L2 TOMM20L TOMM22 TOMM7 TOR1AIP1 TOR1AIP2 TOX4 TP53 TP53I11
TPCN1 TPD52L1 TPGS2 TPM1 TPPP3 TPST1 TRAF1 TRAF4 TRAF6 TRAF7 TRAM1 TRAPPC11 TRAPPC5 TRAPPC6B TRHDE TRIB1 TRIM33 TRIM52 TRIM61 TRIM68 TRMT13 TRMT2A TRMT44 TRO TRPC4AP
TRPS1 TRPT1 TSFM TSKU TSLIG3C TSPAN6 TSSK3 TSTD2 TTC13 TTC14 TTC27 TTC33 TTC5 TTLL4 TTYH2 TUBE1 TUBGCP3 TUBGCP5 TVP23B TWSG1 TXNRD1 TYSND1 TYW3 U2SURP UACA
UBA6-DT UBAC1 UBAP2 UBASH3B UBE2L6 UBE2Z UBE3C UBE3D UBFD1 UBLCP1 UBR3 UBR7 UCHL5 UFL1 UGDH ULBP1 ULK3 UNC13B UNC50 UNC79 UQCRC1 UQCRFS1 UQCRH USP2 USP20
USP25 USP4 VASP VCF1 VCPKMT VDAC2 VGLL2 VPS13B VPS25 VPS36 VPS37A VPS37C VPS37D VPS72 VPS8 VSTM4 VWA8 WARS2 WDFY2 WDHD1 WDR18 WDR41 WDR5B WDR75 WFDC10A
WIF1 WLS WNK1 WRNIP1 WSCD2 XKR5 XPOT XRN2 XTBD1 XYLB YBX3 YKT6 YME1L1 ZBED11 ZBTB33 ZBTB40 ZBTB8A ZC3H10 ZC3H13 ZC3H7A ZC3H7B ZC3HC1 ZCCHC9 ZDHHC1 ZDHHC24
ZDHHC5 ZDHHC6 ZDHHC7 ZFP62 ZFYVE19 ZFYVE9 ZKSCAN5 ZKSCAN7 ZKSCAN8 ZMPSTE24 ZNF10 ZNF114 ZNF140 ZNF143 ZNF148 ZNF18 ZNF180 ZNF197 ZNF212 ZNF219 ZNF22 ZNF260 ZNF266 ZNF268 ZNF280C
ZNF282 ZNF286A ZNF302 ZNF322 ZNF341 ZNF354B ZNF362 ZNF398 ZNF419 ZNF425 ZNF451 ZNF454 ZNF485 ZNF500 ZNF555 ZNF569 ZNF582 ZNF589 ZNF593 ZNF605 ZNF607 ZNF641 ZNF655 ZNF674 ZNF691
ZNF696 ZNF697 ZNF746 ZNF767P ZNF781 ZNF783 ZNF785 ZNF789 ZNF805 ZNF814 ZNF862 ZNHIT1 ZNRF2 ZRANB2 ZSCAN12 ZSCAN22 ZSWIM8
